Organism: Homo sapiens
Source: Enrichr library BioPlex 2017
Set type: proteins that physically interact with the named protein or belong to its complex
Resource: http://bioplex.hms.harvard.edu/

Genes (11):
CACNB1, SERPINA12, UTP4, C1D, ASB7, RBM4, PLEK, WDFY3, CDH5, NOL7, FBL

Gene list: WDR75
